Organism: Arabidopsis thaliana
Source: Gene Ontology annotations
Aspect: biological process
Evidence codes: IBA biological aspect of ancestor; IGI genetic interaction; IMP mutant phenotype

Genes annotated directly (2):
- AT1G08230 (Transmembrane amino acid transporter family protein): acts upstream of or within, IGI with SGD:S000001747, SGD:S000002369, SGD:S000005875 PMID:16407306 | involved in, IBA
- BAT1: acts upstream of or within, IMP PMID:21501262

GO term: gamma-aminobutyric acid transport
The directed movement of gamma-aminobutyric acid (GABA, 4-aminobutyrate), an amino acid which acts as a neurotransmitter in some organisms, into, out of or within a cell, or between cells, by means of some agent such as a transporter or pore.
Identifier: GO:0015812
Synonyms: 4-aminobutanoate transport; 4-aminobutyrate transport; GABA transport
Parent terms: is a amino acid transport; is a carboxylic acid transport; is a nitrogen compound transport
